HS-GAG degradation
Homo sapiens, Harmonizome dataset Reactome Pathways 2014

Link: http://www.reactome.org/PathwayBrowser/#/R-HSA-2024096
Set type: pathway

Genes (21):
IDS, GPC1, AGRN, GUSB, HSPG2, GLB1L, SDC1, HPSE, GPC5, GPC6, GPC2, SDC2, SDC3, HPSE2, SGSH, GLB1, SDC4, NAGLU, GPC3, IDUA, GPC4
